Transcription factor: Hmg20a (high mobility group 20A)
Species: Mus musculus
Database: DoRothEA, low-confidence levels D and E
Confidence scale: A (highest, curated) to E (lowest, predicted from motifs or co-expression)

Confidence E, positive mode of regulation (521):
2700049A03Rik 3110001I22Rik Aasdh Actr8 Acvr2a Adar Adnp Aff1 Ago1 Ahcyl2 AI597479 Akap10 Akap11 Alg10 Alg11 Alkbh8 Alms1 Anapc1 Angel1 Ankfy1 Ankrd17 Ankrd50 Ap2b1 Apaf1 Appbp2
Appl1 Aqr Arfgef2 Arih1 Ark2n Arl1 Armcx3 Arnt Arpin Ash1l Ash2l Atf7 Atm Atp7a Atr Atrn Atxn7l3b B3galnt2 Bace1 Bbx BC017158 BC055324 Bcl9 Birc6 Bod1l
Bptf Brd10 Brd3 Brwd3 Cand1 Capn7 Caprin1 Casp8ap2 Cbx5 Ccar1 Ccp110 Cd47 Cdc23 Cdc40 Cdc5l Cdk12 Cdkal1 Celf1 Cep295 Cep97 Cept1 Cfap418 Chd6 Chd8 Chd9
Chic1 Ciao1 Ckap5 Clasp2 Clcc1 Clint1 Cnot1 Cnot2 Cog1 Cog3 Cog5 Cog6 Copg2 Coq6 Cox18 Cplane1 Cpsf6 Creb1 Cse1l Csnk2a1 Ctdspl2 Ctnnd1 Cul5 Cwc27 Cyb5rl
Dcaf17 Dcaf7 Dcp1a Ddhd2 Ddx42 Ddx46 Ddx6 Ddx60 Dennd4c Depdc5 Dhx35 Dhx9 Dip2b Dmxl1 Dnajc11 Dnajc13 Dnajc16 Dnajc24 Dnajc27 Dnm1l Dop1a Dpp8 Dpy19l4 Drosha Dstyk
Dyrk1a Eif2ak2 Eif4g3 Elk4 Emc1 Epc1 Epc2 Epg5 Epm2aip1 Erap1 Ercc6 Erlin2 Exoc4 Exosc9 Eya3 Fam120b Fam120c Fam219b Fam98b Fan1 Fastkd2 Fbxo11 Fbxo21 Fbxo22 Fbxo38
Fbxw2 Fbxw8 Fez2 Fkbp14 Fkbp15 Fktn Foxj2 Foxj3 Frs2 Fto Fubp1 Fubp3 Fut10 G2e3 G3bp1 Gabpa Ganab Garre1 Gcc2 Gfm1 Gigyf2 Git2 Gnl3l Gon4l Gopc
Gpatch2 Gpatch8 Gpbp1l1 Gpr107 Gse1 Gstcd Gtf2h3 Gtf2i Gtf3c3 Hdhd2 Heatr1 Heatr5b Hectd1 Helz Herc1 Hltf Hnrnpr Hps3 Hs2st1 Ibtk Ilk Ints2 Ipo8 Ireb2 Itch
Iws1 Kat7 Kdm3b Kdm4a Kdm5a Klhl20 Klhl28 Klhl42 Klhl9 Kmt2e Krit1 Krr1 Larp7 Lats1 Leprot Leprotl1 Lmbr1 Lmbrd2 Lonp2 Lrig2 Lrig3 Lrp6 Lrpprc Ltn1 M6pr
Maged1 Man1a2 Map3k1 Map3k2 Map3k7 Mapk1 Marchf6 Mbd4 Mbtps2 Mcm3ap Mcm6 Mcm9 Mcph1 Med14 Med23 Mef2a Mettl16 Mfap3 Mga Mis18bp1 Mkln1 Mlh3 Mphosph9 Mrps9 Mrtfb
Msh3 Mtnap1 Mtpap Mtrex Mtx3 Mycbp2 Mysm1 Naa35 Nat10 Ncbp1 Ncoa2 Ncstn Nek4 Nek9 Nemf Nemp2 Nf1 Nfat5 Nfatc3 Nhlrc2 Nol8 Npat Nr2c2 Nrde2 Nrip1
Nsd1 Nsun3 Nt5c2 Nucks1 Nup133 Nup155 Nup160 Nup205 Nup54 Ociad1 Parg Parn Parp1 Parp11 Patl1 Paxip1 Pcdhb16 Pcdhgb7 Pcnx4 Pex1 Pggt1b Phax Phc3 Phf2 Phf6
Phf7 Pias1 Pigm Pik3c3 Pik3r4 Pja2 Pkn2 Plekhm3 Plrg1 Pnpo Pola1 Polk Polr2b Polr3a Pomk Ppat Pphln1 Ppig Ppip5k2 Prepl Prkdc Prpf40a Prpf4b Prrc1 Prrc2b
Prrc2c Psd3 Psma6 Pspc1 Ptar1 Ptpn4 Ptpn9 Pum1 Pus7l Qser1 Qtrt2 Rab3gap2 Rabgap1 Rad50 Rasa1 Rbbp4 Rbfox2 Rbl2 Rbm12b1 Rbm12b2 Rbm41 Rbsn Rc3h2 Recql Rfc1
Rfwd3 Rfx7 Rhbdd1 Rnf111 Rnf141 Rnf169 Rnf38 Rpa2 Rpap2 Rpl18a Rprd1b Rprd2 Rsbn1l Rsrc1 Rtf1 Sart3 Scaf11 Scaf8 Scyl3 Sdad1 Sdccag8 Sec23ip Sec24c Setdb1 Sf3b3
Sfmbt2 Shprh Sike1 Skic3 Slc24a1 Slc25a15 Slc25a30 Slc25a53 Slc30a6 Slc30a9 Slc35b4 Slc4a1ap Slc7a6os Slf1 Sltm Smad1 Smad5 Smarca2 Smarcad1 Smarcc2 Smc1a Smc4 Smg6 Smg7 Snx13
Son Sp1 Sp3 Spg11 Spice1 Spin1 Srfbp1 Stag1 Stam Stambp Stat1 Stk4 Stt3a Stx17 Supt16 Supt20 Synrg Tab3 Tada1 Taf1 Taf2 Taok1 Tasor2 Tbccd1 Tbcel
Tbl1xr1 Tcf12 Tcf4 Tctn3 Tet2 Tex10 Tfcp2 Tgoln1 Thoc2 Tlk1 Tm9sf4 Tmed4 Tmem131 Tmem161b Tmem184c Tmem39a Tnrc6b Togaram1 Top2b Top3a Tpp2 Tpr Traf6 Trappc10 Trappc11
Trappc13 Trim44 Trp53bp1 Trrap Trub1 Tspan31 Tsr1 Tssk4 Tstd2 Ttc21b Ttc28 Ttf2 Tti1 Tubgcp3 Tubgcp5 Tyw1 Ubap2 Ubap2l Ube3a Ube4a Ubfd1 Ubp1 Ubqln1 Ubr2 Ubxn4
Ufl1 Ufsp2 Uhrf2 Usp33 Usp34 Usp37 Usp8 Usp9x Utp14a Utp14b Utp20 Vgll4 Vps13b Vps36 Vps41 Vta1 Wdr11 Wdr7 Wdr70 Wdr73 Wdr82 Xiap Xpo4 Xpo7 Ylpm1
Ythdc2 Zbtb44 Zc3h14 Zc3hav1l Zcchc4 Zfp207 Zfp280c Zfp292 Zfp384 Zfp397 Zfp407 Zfp445 Zfp507 Zfp644 Zfp94 Zfyve9 Zkscan1 Zmym4 Zranb3 Zscan12 Zzz3
